Organism: Homo sapiens
Source: miEAA, NPInter mature

microRNAs (106):
- hsa-miR-526b-3p
- hsa-miR-548g-3p
- hsa-miR-548k
- hsa-miR-708-3p
- hsa-miR-139-3p
- hsa-miR-199b-3p
- hsa-miR-520g-3p
- hsa-miR-363-5p
- hsa-miR-510-5p
- hsa-miR-1260a
- hsa-miR-542-3p
- hsa-miR-1205
- hsa-miR-9-3p
- hsa-miR-493-3p
- hsa-miR-486-3p
- hsa-miR-320e
- hsa-miR-320d
- hsa-miR-873-5p
- hsa-miR-1283
- hsa-miR-132-3p
- hsa-miR-4264
- hsa-miR-320b
- hsa-miR-1279
- hsa-miR-363-3p
- hsa-miR-6866-3p
- hsa-miR-548e-3p
- hsa-miR-340-3p
- hsa-miR-4311
- hsa-miR-921
- hsa-miR-26b-3p
- hsa-miR-367-3p
- hsa-miR-519e-3p
- hsa-miR-188-3p
- hsa-miR-10a-3p
- hsa-miR-212-3p
- hsa-miR-509-3p
- hsa-miR-1284
- hsa-miR-3174
- hsa-miR-92b-3p
- hsa-miR-374b-3p
- hsa-miR-302f
- hsa-miR-452-3p
- hsa-miR-1244
- hsa-miR-520h
- hsa-miR-203a-3p
- hsa-miR-338-3p
- hsa-miR-142-3p
- hsa-miR-30b-3p
- hsa-miR-200a-3p
- hsa-miR-892a
- hsa-miR-339-5p
- hsa-miR-500b-5p
- hsa-miR-589-3p
- hsa-miR-1271-5p
- hsa-miR-320c
- hsa-miR-7-1-3p
- hsa-miR-93-3p
- hsa-miR-199a-3p
- hsa-miR-662
- hsa-miR-582-3p
- hsa-miR-548t-5p
- hsa-miR-509-3-5p
- hsa-miR-330-3p
- hsa-miR-21-3p
- hsa-miR-32-3p
- hsa-miR-106a-3p
- hsa-miR-92a-1-5p
- hsa-miR-200b-3p
- hsa-miR-559
- hsa-miR-149-3p
- hsa-miR-381-3p
- hsa-miR-3139
- hsa-miR-1207-3p
- hsa-miR-320a-3p
- hsa-miR-28-3p
- hsa-miR-9-5p
- hsa-miR-300
- hsa-miR-4280
- hsa-miR-17-3p
- hsa-miR-519d-3p
- hsa-miR-200a-5p
- hsa-miR-362-5p
- hsa-miR-106b-3p
- hsa-miR-3129-5p
- hsa-miR-628-3p
- hsa-miR-25-3p
- hsa-miR-493-5p
- hsa-miR-1260b
- hsa-miR-663b
- hsa-miR-127-3p
- hsa-miR-141-3p
- hsa-miR-3159
- hsa-miR-483-3p
- hsa-miR-212-5p
- hsa-miR-20a-3p
- hsa-miR-515-3p
- hsa-miR-520d-3p
- hsa-miR-532-3p
- hsa-miR-6835-3p
- hsa-miR-548n
- hsa-miR-1470
- hsa-miR-4318
- hsa-miR-20b-3p
- hsa-miR-612
- hsa-miR-524-3p
- hsa-miR-5590-3p

microRNA set: ZFYVE21
